Compound: OXYCODONE
Species: Homo sapiens
Database: DGIdb

Targets (13):
- CYP1A2 (cytochrome P450 family 1 subfamily A member 2): PharmGKB
- CYP2B6 (cytochrome P450 family 2 subfamily B member 6): PharmGKB
- CYP2C19 (cytochrome P450 family 2 subfamily C member 19): PharmGKB
- CYP2C9 (cytochrome P450 family 2 subfamily C member 9): PharmGKB
- MACROD2 (mono-ADP ribosylhydrolase 2): PharmGKB
- NR1I3 (nuclear receptor subfamily 1 group I member 3): DTC
- OPN4 (opsin 4): TTD
- OPRD1 (opioid receptor delta 1): TEND, TTD, TdgClinicalTrial
- OPRK1 (opioid receptor kappa 1): TEND, TdgClinicalTrial
- OPRM1 (opioid receptor mu 1): agonist; ChEMBL, TEND, TdgClinicalTrial
- RHBDF2 (rhomboid 5 homolog 2): PharmGKB
- SEPTIN3 (septin 3): PharmGKB
- WBP2NL (WBP2 N-terminal like): PharmGKB
